Organism: Homo sapiens
Source: Harmonizome dataset GeneRIF Biological Term Annotations
Set type: biological term
Association: gene-biological term associations from literature-supported statements describing functions of genes
Measurement: association by literature curation

Genes (160):
TNNI3, IGF1, TNNT2, SLCO1B3, ANG, SHC1, PTPN6, APOE, MYH1, HJV, ITLN1, GLA, TIMP2, EDN3, BCHE, DDAH2, ACE, PON1, NGF, AQP1, CSF1, IGFBP7, APOH, IL18, CETP,
AGER, F2, APOA4, AZGP1, CD14, G6PD, VWF, SOD1, IL1B, VCAM1, LPA, FGF21, NOS3, MMP9, FGF23, S100B, TNF, SELPLG, EDN1, TNFSF10, APOC1, CST3, IL6R, CR1, HBA1,
PLAU, VDR, GSN, FABP4, MTHFR, ADM, HIF1A, ICAM1, HFE, SCUBE1, PCBP1, IGF2, TNFSF14, TLR4, B2M, MUTYH, BDNF, ADAMTS13, IFNL3, PTHLH, LCN2, PCSK9, RETN, GH1, EPO,
MMP2, LEP, CD40LG, IDO1, TFRC, CRP, SIRT1, CHI3L1, FOLR2, TLR2, MMP3, NTRK1, KL, CCL2, IL10, PON2, PTX3, TNFRSF6B, ALB, PTH, SERPINA1, TNFSF11, MPST, ADAMTS1, HSPD1,
PTEN, PTH1R, F8, HSPA4, CELA3B, TGFB1, IL12B, AHSG, F3, CD40, NPPB, LIPC, FNDC5, ACAT1, CAMP, HAMP, MPO, SELE, CD247, MMP14, MB, ITGAM, PF4, GHRL, PRL,
EDN2, GLO1, MIR499A, HMOX1, APOB, IL6, IGF1R, NUCB2, PAPPA, APOL1, CYP2D6, CCR2, FGF19, ADIPOQ, VEGFA, UGT1A1, S100A12, ACTA1, TNFSF12, CALCA, BDKRB2, CCN2, LPL, TIMP1, PON3,
KIF6, IL21, MBL2, ALPL, EDNRB, SERPINE1, TNFRSF11B, MGP, IL12A, PTGDS

Gene set: hemodialysis
